# resistance to chemicals: decreased (dodecan-1-ol)

Organism: Saccharomyces cerevisiae S288C
Source: Saccharomyces Genome Database phenotype annotations

Genes whose perturbation gives this phenotype (4):
- PDR3 (drug-responsive transcription factor PDR3): null, classical genetics PMID:27632201
- PMR1 (Ca(2+)/Mn(2+)-transporting P-type ATPase PMR1): null, classical genetics, MIC is 72 uM at 72 hours, and increases to 156 uM at 96 hours, as cell viability recovers; viability PMID:31942998
- PDR5 (ATP-binding cassette multidrug transporter PDR5): null, classical genetics PMID:27632201
- LGE1 (Lge1p): null, classical genetics, no growth recovery observed after 72h treatment PMID:27632201

Parent terms: is a resistance to chemicals: decreased
